Gene list: PMC12464728-HSR2-8-e71283-s008.pdf-378-DMRTB1_DMRTB1
Species: Homo sapiens
Database: Harmonizome dataset Rummagene Transcription Factor Associations 2026
Study: PMC12464728
Set type: transcription factor
Association: gene-transcription factor associations from automated text-mining of biomedical literature
Measurement: association by text-mining

Genes (45):
ALX3 ARNT2 BSX CGGBP1 CREB3L2 DBX2 ELF5 FEV HOXC12 L3MBTL4 MTERF2 NR6A1 OTX2 PAX7 RAX2 RBCK1 SOHLH2 SOX5 TBX19 TCFL5 TFDP2 THAP12 TRPS1 ZBTB10 ZBTB49
ZNF112 ZNF140 ZNF17 ZNF221 ZNF23 ZNF250 ZNF280D ZNF283 ZNF287 ZNF443 ZNF451 ZNF517 ZNF530 ZNF717 ZNF737 ZNF749 ZNF827 ZNF829 ZNF836 ZNF865
